# Ductal cell, PeriBiliary cell gland, Ampullary Cancer

Organism: Mus musculus
Source: CellMarker 2.0
Tissue: PeriBiliary cell gland
Condition: Ampullary Cancer

Marker genes (1):
- CK19: experiment (PMID 33465373)

Cell Ontology: CL:0002079
Papers: Axin2 + PeriBiliary cell Glands in the Periampullary Region Generate Biliary cell Epithelial Stem Cells That Give Rise to Ampullary Carcinoma. Gastroenterology 2021 (PMID 33465373)
